Leptodactylus vastus: curated Gene Ontology annotations
Source: UniProt-GOA
Evidence codes: EXP inferred from experiment

extracellular region (cellular component, GO:0005576)
- P85507 (Ranaspumin): located in, EXP PMID:24442854; located in, EXP PMID:27460953; located in, EXP PMID:18689424
